fat cell differentiation (GO:0045444)
Rattus norvegicus, miEAA, GO Annotations indirect mature

microRNAs (27):
- rno-let-7b-5p
- rno-miR-138-5p
- rno-miR-26b-5p
- rno-miR-34a-5p
- rno-miR-107-3p
- rno-let-7a-5p
- rno-miR-103-3p
- rno-miR-19b-3p
- rno-miR-135a-5p
- rno-miR-378a-5p
- rno-miR-290
- rno-let-7i-5p
- rno-let-7d-3p
- rno-miR-146a-5p
- rno-miR-382-5p
- rno-miR-146b-5p
- rno-miR-129-5p
- rno-miR-185-5p
- rno-miR-16-5p
- rno-miR-223-3p
- rno-miR-182
- rno-miR-92a-3p
- rno-miR-181a-5p
- rno-miR-322-5p
- rno-miR-27a-5p
- rno-let-7c-5p
- rno-miR-320-3p
